# PMC3060877-pone.0017982.s002.xls-common UP-Unnamed 4

Organism: Homo sapiens
Source: Enrichr library Rummagene signatures
Set type: gene sets mined from supplementary tables of open-access papers
Resource: https://rummagene.com/

Labelled up (40):
- GNL3L (G protein nucleolar 3 like)
- RPL27A (ribosomal protein L27a)
- NEDD9 (neural precursor cell expressed, developmentally down-regulated 9)
- UBASH3B (ubiquitin associated and SH3 domain containing B)
- SPRY4 (sprouty RTK signaling antagonist 4)
- EPHA2 (EPH receptor A2)
- KLF10 (KLF transcription factor 10)
- IGFBP3 (insulin like growth factor binding protein 3)
- ARRDC4 (arrestin domain containing 4)
- DUSP6 (dual specificity phosphatase 6)
- DSEL (dermatan sulfate epimerase like)
- ANGPTL4 (angiopoietin like 4)
- SLIT2 (slit guidance ligand 2)
- EFNB2 (ephrin B2)
- TNFRSF11B (TNF receptor superfamily member 11b)
- ADAM19 (ADAM metallopeptidase domain 19)
- WNT5B (Wnt family member 5B)
- LIF (LIF interleukin 6 family cytokine)
- MACIR (macrophage immunometabolism regulator)
- EMP1 (epithelial membrane protein 1)
- EVA1A (eva-1 homolog A, regulator of programmed cell death)
- MT2A (metallothionein 2A)
- RAPH1 (Ras association (RalGDS/AF-6) and pleckstrin homology domains 1)
- SACK1G (scaffolding CK1 anchoring protein G)
- MT1X (metallothionein 1X)
- MICAL2 (microtubule associated monooxygenase, calponin and LIM domain containing 2)
- CCND1 (cyclin D1)
- ANKRD1 (ankyrin repeat domain 1)
- RCL1 (RNA terminal phosphate cyclase like 1)
- NT5E (5'-nucleotidase ecto)
- FOXD1 (forkhead box D1)
- TGM2 (transglutaminase 2)
- CD82 (CD82 molecule)
- VEGFC (vascular endothelial growth factor C)
- SERPINE1 (serpin family E member 1)
- SNAI2 (snail family transcriptional repressor 2)
- PODXL (podocalyxin like)
- HMOX1 (heme oxygenase 1)
- ETV5 (ETS variant transcription factor 5)
- SEMA7A (semaphorin 7A (JohnMiltonHagen blood group))

Study: PMC3060877
